dense core granule cytoskeletal transport (GO:0099519)
Homo sapiens, miEAA, GO Annotations indirect mature

microRNAs (26):
- hsa-let-7b-3p
- hsa-miR-106b-5p
- hsa-miR-142-3p
- hsa-miR-149-5p
- hsa-miR-15a-5p
- hsa-miR-17-5p
- hsa-miR-3065-5p
- hsa-miR-3129-3p
- hsa-miR-335-5p
- hsa-miR-421
- hsa-miR-423-3p
- hsa-miR-423-5p
- hsa-miR-4272
- hsa-miR-4719
- hsa-miR-4760-3p
- hsa-miR-493-3p
- hsa-miR-493-5p
- hsa-miR-505-3p
- hsa-miR-513b-5p
- hsa-miR-548m
- hsa-miR-5583-5p
- hsa-miR-652-3p
- hsa-miR-7159-5p
- hsa-miR-9-5p
- hsa-miR-92a-3p
- hsa-miR-99b-5p
